excitatory synapse
Danio rerio, Gene Ontology annotations

A synapse in which an action potential in the presynaptic cell increases the probability of an action potential occurring in the postsynaptic cell.

Identifier: GO:0060076
Parent terms: is a synapse
Aspect: cellular component
Evidence codes: IBA biological aspect of ancestor

Genes annotated directly: is active in, IBA (4):
- slc17a6a (solute carrier family 17 member 6a)
- slc17a6b (solute carrier family 17 member 6b)
- slc17a7b (solute carrier family 17 member 7b)
- slc17a8 (solute carrier family 17 member 8)
